# protein-containing complex binding

Organism: Drosophila melanogaster
Source: Gene Ontology annotations
Aspect: molecular function
Further genes annotated only to more specific terms: 312
Evidence codes: IBA biological aspect of ancestor; IDA direct assay; IEA electronic annotation; IPI physical interaction; ISS sequence or structural similarity

Binding to a macromolecular complex.

Genes annotated directly (44):
- His2B:CG33880 (histone H2B): enables, IDA (has input NuA4 histone acetyltransferase complex) PMID:15528408
- His2B:CG33878 (histone H2B): enables, IDA (has input NuA4 histone acetyltransferase complex) PMID:15528408
- Jarid2 (Jumonji, AT rich interactive domain 2): enables, IDA (has input ESC/E(Z) complex) PMID:22354997
- Sesn (Sestrin): enables, IDA (has input GATOR2 complex; part of negative regulation of TORC1 signaling) PMID:35859173
- CG43346 (uncharacterized protein): enables, ISS (has input respiratory chain complex I)
- Actn (alpha actinin): enables, IEA
- His2B:CG17949 (histone H2B): enables, IDA (has input NuA4 histone acetyltransferase complex) PMID:15528408
- Su(var)205 (Suppressor of variegation 205): enables, IDA PMID:20889714
- His2B:CG33896 (histone H2B): enables, IDA (has input NuA4 histone acetyltransferase complex) PMID:15528408
- Rab11 (Rab11): enables, IPI with Sec15 PMID:16224820
- His2Av (Histone H2A variant): enables, IDA (has input NuA4 histone acetyltransferase complex) PMID:15528408
- Syx17 (Syntaxin 17): enables, IPI with car, dor, Vps16A PMID:24554766
- Slh (SLY-1 homologous): enables, ISS (has input COG complex)
- His2B:CG33892 (histone H2B): enables, IDA (has input NuA4 histone acetyltransferase complex) PMID:15528408
- His2B:CG33888 (histone H2B): enables, IDA (has input NuA4 histone acetyltransferase complex) PMID:15528408
- His2B:CG33870 (histone H2B): enables, IDA (has input NuA4 histone acetyltransferase complex) PMID:15528408
- wuc (Wake-up-call): enables, IDA (has input ComplexPortal:CPX-2380) PMID:21570388
- His2B:CG33868 (histone H2B): enables, IDA (has input NuA4 histone acetyltransferase complex) PMID:15528408
- His2B:CG33900 (histone H2B): enables, IDA (has input NuA4 histone acetyltransferase complex) PMID:15528408
- His2B:CG33886 (histone H2B): enables, IDA (has input NuA4 histone acetyltransferase complex) PMID:15528408
- Spt5 (Spt5): enables, IDA (has input FACT complex) PMID:12934007
- Rab7 (Rab7): enables, IPI with Vps35 PMID:23322046
- His2B:CG33904 (histone H2B): enables, IDA (has input NuA4 histone acetyltransferase complex) PMID:15528408
- ND-39 (NADH dehydrogenase (ubiquinone) 39 kDa subunit): enables, IBA
- His2B:CG33882 (histone H2B): enables, IDA (has input NuA4 histone acetyltransferase complex) PMID:15528408
- His2B:CG33908 (histone H2B): enables, IDA (has input NuA4 histone acetyltransferase complex) PMID:15528408
- His2B:CG33898 (histone H2B): enables, IDA (has input NuA4 histone acetyltransferase complex) PMID:15528408
- CG11596 (uncharacterized protein): enables, IDA (has input GATOR2 complex; part of negative regulation of TORC1 signaling; part of cellular response to amino acid starvation) PMID:38514639
- His2B:CG33872 (histone H2B): enables, IDA (has input NuA4 histone acetyltransferase complex) PMID:15528408
- His2B:CG33894 (histone H2B): enables, IDA (has input NuA4 histone acetyltransferase complex) PMID:15528408
- His2B:CG33906 (histone H2B): enables, IDA (has input NuA4 histone acetyltransferase complex) PMID:15528408
- His2B:CG33884 (histone H2B): enables, IDA (has input NuA4 histone acetyltransferase complex) PMID:15528408
- His2B:CG33890 (histone H2B): enables, IDA (has input NuA4 histone acetyltransferase complex) PMID:15528408
- His2B:CG33876 (histone H2B): enables, IDA (has input NuA4 histone acetyltransferase complex) PMID:15528408
- mTor (mechanistic Target of rapamycin): enables, IEA
- His2B:CG33902 (histone H2B): enables, IDA (has input NuA4 histone acetyltransferase complex) PMID:15528408
- jing (jing): enables, IDA (has input ESC/E(Z) complex) PMID:22354997
- Rab9 (Rab9): enables, IPI with Vps35 PMID:23322046
- sloth2 (sloth 2): enables, IDA (has input respiratory chain complex III) PMID:36346220
- His2B:CG33874 (histone H2B): enables, IDA (has input NuA4 histone acetyltransferase complex) PMID:15528408
- HSPC300 (Haematopoietic stem/progenitor cell protein 300): enables, IEA
- kug (kugelei): enables, IPI with Abi PMID:26903538
- sloth1 (sloth 1): enables, IDA (has input respiratory chain complex III) PMID:36346220
- His2B:CG33910 (histone H2B): enables, IDA (has input NuA4 histone acetyltransferase complex) PMID:15528408

Identifier: GO:0044877
Synonyms: protein complex binding
Parent terms: is a binding
Child terms with annotated genes: integrin binding (13); collagen binding (5); anaphase-promoting complex binding (5); spectrin binding (6); nucleosome binding (63); G-protein beta/gamma-subunit complex binding (8); heterotrimeric G-protein binding (1); AP-2 adaptor complex binding (3); AP-1 adaptor complex binding (1); ribonucleoprotein complex binding (75); activin binding (4); actin filament binding (83); oligosaccharyltransferase complex binding (1); TSC1-TSC2 complex binding (1); proteasome binding (12); dynein complex binding (6); protein-lipid complex binding (1); Arp2/3 complex binding (3); IkappaB kinase complex binding (1); P-TEFb complex binding (3); intraciliary transport particle B binding (2); COG complex binding (1); PRC1 complex binding (1); mitochondrial proton-transporting ATP synthase complex binding (1); mRNA cap binding complex binding (1); gamma-tubulin complex binding (1); beta-catenin destruction complex binding (1); MCM complex binding (1); retromer complex binding (2); SCF ubiquitin ligase complex binding (6); CCR4-NOT complex binding (2); exon-exon junction complex binding (1)
